SAFB2 (scaffold attachment factor B2)
Homo sapiens, ChEA3 tissue library, retina

Content: genes co-expressed with the factor in samples of this tissue

Co-expressed genes (299):
GPATCH8 MLLT6 LENG8 GRIPAP1 SAFB UBE2G2 SLTM LRRC37BP1 RBBP6 UPF3B AFG3L1P LSM14A OFD1 THOC2 ADARB1 ITSN1 GGNBP2 DDX42 RPGR HMGN1 ZNF30 MZF1 AKAP8 EZH1 JMJD6
SON PEA15 STAT5B TERF2IP ENDOV UNC13A HTATSF1 ATP1B2 EWSR1 SYNJ1 HNRNPM NPEPPS ZNF337 VEZF1 RAB41 SEPTIN6 KCNAB3 SUZ12 DIP2A SPOP KRI1 CFAP298 ATRX CECR2 YJEFN3
PDPK1 ZNF23 USP7 ERCC5 CDHR1 MARF1 GPATCH1 NBR1 MYT1 CHD2 ANP32A PPP1R3E SLC12A6 DNAAF9 FAM219B AP3B2 CRKL PCMTD2 SPIN3 LEO1 CCDC43 DYRK1A NOL4L CTCF RCVRN
BRD7 SETD4 NCOA6 AFF2 RP11-1212A22.4 CELF6 RTF1 RSKR BTBD3 SPEM2 HELZ MAST1 CPT1B CAMKK1 TMX4 POLR3F DDX5 CHGB IK VN1R1 CH17-472G23.4 PHLPP1 USP16 SLITRK2 TCP10L3
BSPH1 EPB41L2 CEP95 NCOR1 MKKS ZNF875 GSE1 PLXDC1 TLK2 NHS RBM39 RFPL3S NDRG3 ABLIM1 BCOR RABEP1 MPRIP SUGP2 GNAL NPIPA1 GRAMD1B ZNF507 CYP2D6 C2CD2 NLK
CSNK1G1 MTMR3 SLC25A14 MATCAP1 CTC1 CTR9 SLC8A2 MINK1 CYB5D1 CHD6 LRRC37B SCG3 LRRC37A2 SIN3A KIAA0753 TAF1 CBFA2T3 BPTF SKA2 SLC17A7 TTC3 ARID3B LGI4 LRRC37A3 CDCA3
ZNF83 IQCN PRPF8 RHOT1 LMAN1L RP11-379K17.2 GPRASP3 ZNF609 MAOA CORO2B WAC KIZ TAB3 VMA12 DNAJC7 SNX1 LRRC37A16P GRM6 DCAF8 PMEPA1 RP11-752G15.4 SRRM2 PDZD4 ATCAY MEGF11
PPM1E ILF3 FAM168B SRRM3 CH17-258A22.4 AC087163.2 KCTD15 PRDX3P1 CTBP2 COX11 MAPRE2 ZNF550 SECISBP2L VSTM2B C19orf44 HDHD2 GLYR1 KCNJ10 SRRM5 TNRC6C TRIP4 CELF4 SPTAN1 ZMYND8 MPP4
SCML1 MBD1 TBC1D24 RP4-669P10.19 GPR84 SRRM1 BBS4 PHF20 AAK1 ATP9A TMPOP2 HNRNPA1P16 TTC3P1 NXF1 ZNF577 ZDHHC8BP CCDC136 MYH15 GPRASP1 GNGT2 KLC1 RHBDL3 MYO18A NGRN RGL4
ZNF841 ZNF385B DLG4 TCEAL5 MADD VPS36 PSME3IP1 DLG3 TRIM52 RNMT PLCD4 NT5C2 CNGB1 RALGAPB IGLV1-51 AKAP1 MMGT1 GNAS YWHAE RAB40B ATRN PIP4K2B ZNF549 SOCS7 FHL1
SCN3B CYTH1 EP300 RUNDC3A MALT1 CYTH2 RAB39B ACKR1 CTC-523E23.9 UBQLN2 ELMO2 RPGRIP1 MTNAP1 TMEM145 PDHA1 SCAF4 ZNF41 ATOSA AGAP1 STYXL2 TENM1 HS3ST3B1 GPM6B TKTL1 DYNC2I1
ABCG4 TARS3 ZNF302 RNF157 MYO5A TOB2 GABRA3 ZRSR2 SPECC1L UBAP1L ESF1 RP11-266L9.3 SYNDIG1 KCTD7 GCNT1P1 PRPSAP2 RAE1 HNRNPH3 LINC02693 ZNF75D ZNF417 COIL PARP6 PRPSAP1
